microRNA set: ATP6V1F
Species: Homo sapiens
Database: miEAA, miRTarBase mature

microRNAs (36):
- hsa-let-7a-5p
- hsa-let-7b-5p
- hsa-let-7c-5p
- hsa-let-7d-5p
- hsa-let-7e-5p
- hsa-let-7f-5p
- hsa-let-7g-5p
- hsa-let-7i-5p
- hsa-miR-1249-5p
- hsa-miR-194-5p
- hsa-miR-196a-5p
- hsa-miR-196b-5p
- hsa-miR-3155a
- hsa-miR-3155b
- hsa-miR-3681-5p
- hsa-miR-4458
- hsa-miR-4500
- hsa-miR-4510
- hsa-miR-484
- hsa-miR-516a-3p
- hsa-miR-516b-3p
- hsa-miR-6077
- hsa-miR-6127
- hsa-miR-6129
- hsa-miR-6130
- hsa-miR-6133
- hsa-miR-6515-5p
- hsa-miR-6760-5p
- hsa-miR-6797-5p
- hsa-miR-6801-5p
- hsa-miR-6849-5p
- hsa-miR-7162-5p
- hsa-miR-769-3p
- hsa-miR-7847-3p
- hsa-miR-9500
- hsa-miR-98-5p
